actin binding
Homo sapiens, Harmonizome dataset GO Molecular Function Annotations 2025

Interacting selectively and non-covalently with monomeric or multimeric forms of actin, including actin filaments. (Gene Ontology, GO_0003779)

Link: http://amigo.geneontology.org/amigo/term/GO:0003779
Set type: molecular function
Association: gene-molecular function associations from curated gene annotations
Measurement: association by literature curation

Genes (188):
SSH3, FMN2, ADD1, NCALD, FLNB, FLII, MYO6, GBP1, KLHL2, VASH1, MICAL1, MACF1, ACTN4, DYRK1A, PTK2, ABRA, LMOD2, CAPZB, SPTBN4, MYOZ1, GCSAM, MTSS2, MAP1S, CAPZA1, TLN2,
TMSB15C, PFN1, TNNC2, SPTAN1, FSCN2, ANLN, PDLIM7, SLC6A2, GC, ABL2, PHACTR1, SSH1, PPP1R42, HDGF, GSN, LDB3, MYOZ2, DBN1, PFN3, ACE, COBL, ALKBH4, FERMT2, CXCR4, TLNRD1,
SMTN, PRICKLE4, ANG, METAP1, PACRG, ABITRAM, DBNL, MYOZ3, NF2, SPTBN5, MYL4, FSCN1, MAP1B, TMSB4X, SPEF1, PFN4, MAPT, PFN2, SHROOM2, TNNT2, FXYD5, PDLIM5, PRKCE, SPTBN1, MYO9B,
SPTBN2, IQGAP2, TMPRSS4, LRRK2, CEACAM1, NOD2, EPS8, MEFV, DAG1, SYNPO, MLPH, EPS8L1, EPS8L2, TWF1, PARVG, SCIN, MYL3, EZR, CORO1A, CGN, PHACTR2, PHACTR4, MYO19, TNNI2, RUSC1,
MSRB2, PAWR, TNNT3, SYNE2, DMTN, MICAL2, TPRN, KLHL1, LOC112694756, ABL1, SYNPO2, AVIL, TMSB4Y, TNNI3, COTL1, VCL, KCNMA1, SPTB, SYNPO2L, TOX4, MYL2, NOL6, UNC13D, UTRN, MYO1F,
TMOD1, SORBS1, NANOS3, PDLIM4, EPS8L3, RDX, ADCY8, CORO2B, P4HB, SYNE1, LRRC10, TRPV4, PLEKHG3, MSN, MYH10, MYH9, PRKN, DMD, PDLIM1, TMSB15B, VPS16, SSH2, LIMA1, CAP1, ABLIM1,
ITGB1, CNN2, TWF2, KIF18A, GIPC1, HPCA, PDLIM3, FHDC1, CCDC88A, ARPC1A, MRTFA, PARVB, VASH2, PARVA, BPNT1, HNRNPU, CALD1, MSRB1, BCL7B, MICAL3, SNCA, CORO7-PAM16, MYRIP, MAEA, EMD,
MTSS1, CCR5, LMOD3, PLEKHH2, ADD2, TPM1, GAS2L3, TMSB10, SPATA32, CDK5R2, PDLIM2, PHACTR3, TPM2
